Sense of smell impaired
Homo sapiens, Enrichr library DisGeNET

Set type: genes associated with a disease
Resource: https://www.disgenet.org

Genes (38):
LRRK2, SEMA3A, CCDC141, FGF8, DUSP6, SCP2, C9orf72, CEP290, KISS1R, ATP13A2, CHD7, FGF17, GNAL, IFT27, TSHZ1, TACR3, FLRT3, GNRH1, SCN9A, FEZF1, SOX10, GNRHR, FGFR1, SNCA, WDR11,
SPRY4, SMCHD1, HS6ST1, PTPN11, GIGYF2, PROKR2, NSMF, PROK2, ANOS1, APOE, HESX1, IL17RD, SEMA7A
